MP_ABNORMAL_TAIL_PIGMENTATION
Mus musculus, MSigDB 2026.2.Mm, Mammalian Phenotype Ontology

anomaly in the coloration of the tail due to changes in the amount, shape, or distribution of cells producing pigment

Exact source: MP:0005174

Members (39):
- Acd (adrenocortical dysplasia)
- Adamts9 (ADAM metallopeptidase with thrombospondin type 1 motif 9)
- Aebp2 (AE binding protein 2)
- Ap3b1 (adaptor-related protein complex 3, beta 1 subunit)
- Bloc1s3 (biogenesis of lysosomal organelles complex-1, subunit 3)
- Cbl (Cbl proto-oncogene)
- Dock7 (dedicator of cytokinesis 7)
- Ednrb (endothelin receptor type B)
- Fscn1 (fascin actin-bundling protein 1)
- Gna11 (guanine nucleotide binding protein, alpha 11)
- Gnaq (guanine nucleotide binding protein, alpha q polypeptide)
- Hcfc1 (host cell factor C1)
- Hps1 (HPS1, biogenesis of lysosomal organelles complex 3 subunit 1)
- Hps5 (HPS5, biogenesis of lysosomal organelles complex 2 subunit 2)
- Kit (Kit proto-oncogene receptor tyrosine kinase)
- Kitl (kit ligand)
- Krt2 (keratin 2)
- Krt76 (keratin 76)
- Lyst (lysosomal trafficking regulator)
- Mc1r (melanocortin 1 receptor)
- Mcoln3 (mucolipin 3)
- Mitf (melanogenesis associated transcription factor)
- Myo10 (myosin X)
- Myo5a (myosin VA)
- Mysm1 (myb-like, SWIRM and MPN domains 1)
- Nf1 (neurofibromin 1)
- Oca2 (oculocutaneous albinism II)
- Pax3 (paired box 3)
- Pfas (phosphoribosylformylglycinamidine synthase (FGAR amidotransferase))
- Rack1 (receptor for activated C kinase 1)
- Rad50 (RAD50 double strand break repair protein)
- Recql4 (RecQ protein-like 4)
- Rpl27a (ribosomal protein L27A)
- Rps19 (ribosomal protein S19)
- Rps20 (ribosomal protein S20)
- Sox10 (SRY (sex determining region Y)-box 10)
- Tpcn2 (two pore segment channel 2)
- Trp53 (transformation related protein 53)
- Ttc7 (tetratricopeptide repeat domain 7)
